# otherwise

Organism: Homo sapiens
Source: Harmonizome dataset GeneRIF Biological Term Annotations
Set type: biological term
Association: gene-biological term associations from literature-supported statements describing functions of genes
Measurement: association by literature curation

Genes (127):
TNFRSF1A MRE11 CAPN3 SPRR2A ETV6 IL21 ATM GSN CCND1 MCAM PTBP1 CDH1 TET2 MAPK1 AKT1 MT2A F5 NR5A1 LEP CTNNB1 F2 SPATA2 AP2S1 NUP98 FLCN
SET LIN28A LYN TNPO3 AGTR1 CD209 BMP4 FOXL2 CBL FOXP1 VEGFA TNF HSPB1 DAOA RARA MITF IFNG MYC CDK6 MIR142 ERBB2 NME1 KIF15 EGFR CBS
FLT3 FOXP3 MAPK14 MIR145 ACE SCN1A RIC3 TOP1 UBE2I CD40LG TRAF1 CD274 NFKB1 BIRC3 BMPR2 IL1RN CRP IDO1 BRCA1 ACVR2A LONP1 CYSLTR2 MUL1 CHEK2 BTF3
UGT1A1 TREX1 CHRNA7 FCAR SIAH1 CLCN3 PGR DCTN1 PTGS1 ELF3 SERPINC1 RAD50 HLA-DQA1 MIR34C KCNN3 LEPQTL1 MALT1 ATP1B1 MME HMOX1 FURIN RXRG FASN BMP2 TLR3
ATP12A NIPA1 HLA-DQB1 NSD1 XRCC6 MMP9 PARP1 LRRK2 ADA TRAF2 ZFHX3 PIK3CA CFAP53 TNFSF10 RGMA CRYAB JAK3 C9orf72 RUNX1 SIRT1 SCARB2 CPSF6 MAMLD1 PRNP MAPKAPK2
CYP2A6 HLA-DRB1
